Organism: Drosophila melanogaster
Source: FlyBase phenotype annotations (phenotypic class, or the anatomical structure affected)

Genes whose perturbation gives this phenotype (7):
- Egfr (Epidermal growth factor receptor): Egfr<f5> PMID:15385159
- exd (extradenticle): exd<1> PMID:11180834
- fkh (fork head): fkh<6> PMID:15385159
- gt (giant): gt<X11> PMID:15385159
- so (sine oculis): so<3> PMID:15385159
- spi (spitz): spi<1> PMID:9693145
- wg (wingless): wg<unspecified> PMID:10549295

Further genes annotated to more specific terms (3):
Gfrl, Pink1, Ret

Phenotype: embryonic stomatogastric nervous system
The stomatogastric system of the embryo.
Identifier: FBbt:00001069
Parent terms: is a stomatogastric nervous system; part of presumptive embryonic/larval central nervous system
Child terms with annotated genes: embryonic frontal ganglion (4)
